PHOSPHO2 (Homo sapiens): relations recorded in MSigDB transcription factor motif sets

PHOSPHO2 has its expression controlled by NR3C1; SP1; TCF3; YY1; ZEB1.